GO term: transcription corepressor activity
Species: Candida dubliniensis CD36
Database: Gene Ontology annotations
Description: A transcription coregulator activity that represses or decreases the transcription of specific gene sets via binding to a DNA-binding transcription factor at a specific genomic locus, either on its own or as part of a complex. Corepressors often act by altering chromatin structure and modifications. For example, one class of transcription corepressors modifies chromatin structure through covalent modification of histones. A second class remodels the conformation of chromatin in an ATP-dependent fashion. A third class modulates interactions of DNA-bound DNA-binding transcription factors with other transcription coregulators.
Identifier: GO:0003714
Synonyms: transcription co-repressor activity
Parent terms: is a transcription coregulator activity
Aspect: molecular function
Evidence codes: IEA electronic annotation

Genes annotated directly (2):
- CD36_61350 (uncharacterized protein): enables, IEA
- URE2 (Ure2p): enables, IEA
